Organism: Caenorhabditis elegans
Source: WormEnrichr library GO Biological Process 2018
Set type: genes annotated to a Gene Ontology biological process

Genes (9):
- C04H5.1 (Multifunctional methyltransferase subunit TRM112-like protein)
- prmt-1 (Protein arginine N-methyltransferase 1)
- lcmt-1 (Leucine carboxyl methyltransferase 1)
- mes-3 (Polycomb protein mes-3)
- homt-1 (Alpha N-terminal protein methyltransferase 1)
- mes-2 (Histone-lysine N-methyltransferase mes-2)
- mes-6 (Polycomb protein mes-6)
- pcm-1 (Protein-L-isoaspartate O-methyltransferase)
- mes-4 (Histone-lysine N-methyltransferase mes-4)

Set: protein methylation (GO:0006479)
